Organism: Mus musculus
Source: Enrichr library ESCAPE
Set type: gene sets from embryonic stem cell studies: binding targets, perturbation responses, interactions and screen hits
Resource: http://www.maayanlab.net/ESCAPE/

Up-regulated or higher (669):
Dnaaf4 Stmn3 Tnfsf13 2810013P06Rik Uqcrq Tgif1 Sh3bp1 Cyria Snhg17 Usp48 Rbbp5 LOC672215 Ubald2 Piga Itga6 Rasgrp2 Chpt1 Zfp655 Eif4e2 En2 Kdm6b Tdrp Anapc10 Pycr1 Det1
LOC100047616 Hunk LOC100046168 Sars1 Pecr Hinfp Fermt2 Kdm5b Cadm4 Pfkp Coro1c Gli2 Atf4 LOC620009 Mast3 Arih2 Tle5 Wdr31 Mpst Etfbkmt Med19 Ddx10 Spg21 LOC100046855 Hopx
Cacna1a Porcn Txlng Senp8 Tmem38b Xpc Gpr160 Trps1 Fkbp5 Hbegf Yars1 Gpr107 Tet2 Gjb5 Cdk5rap1 Eif5 BC010304 Oas1a Kyat3 Tbc1d10b AI662250 B3galnt1 BC022623 Arvcf Krt42
Ntn1 Cdyl2 Cars1 Ntan1 Anp32a Timcc Rab29 Ildr1 LOC100046186 Cmtm7 Adam23 Ets2 Camta1 Zfp64 Emp1 Svil Alpk3 Rbfa Lgals3 Vwf Mdfi Mterf2 Nr0b1 Eras Bdh2
Psph Wdr76 Ooep Ubxn11 N4bp3 Chchd10 LOC100045958 Wipi2 Mrpl14 Csrp2 Anapc5 Plpp3 Cited2 Ncam1 Pck2 Trip4 Ipmk Rfxank LOC100046395 LOC100048384 Zfhx2os Tuba4a Mybl2 BC066107 Cxxc5
Tmem64 Ramp3 Slc7a5 Mex3a Gsta3 Nfkb1 Slc37a1 Myh14 Mta3 Xpo5 Tfap2c Bcat2 Nfat5 Zfp740 Tfcp2l1 Senp3 Pigl AK3L1 Zfp819 Wdr45 Zfp82 F2r Suox Mtln Bcdin3d
Gstm1 Slc25a39 LOC100044341 LOC100048562 LOC100047200 Zbtb44 Alkbh2 Kdm3b Slc41a1 Snrnp48 LOC100048488 Mical1 Med13l Dlc1 Ifitm2 Ssx2ip Gipc1 Nr4a1 Mcrip2 Sh3gl2 BC028528 Creld1 Myo1b Zfp217 Tmem216
Bloc1s4 Nqo1 Coq5 Slc45a4 Ccs Cep68 Myb Qprt Ucp2 Scarb2 Rpap1 Tigar Mapk13 Niban1 Adap1 Msc Epha4 Dnajc4 Relb LOC100044400 Ntpcr 2310061I04Rik Klk1 Zbtb7a Dedd2
Lonrf1 Lck Baz2a Snx6 Aff1 Mmp11 Wdr33 Phf21a Swap70 Dido1 Kat6b Suv39h1 Ncoa3 Ddit3 Nfkbia Tor3a Tmem39a Pcsk1n Epb41l4a SI Septin9 Irf2bpl Zfp704 Pdxp Tbc1d13
Ttc39b Nup62 Elovl7 Syt9 Fbxo28 Poldip2 C79267 Ago2 Twf1 Tubb2b Slc11a1 Slc20a1 Tiparp Dact2 Gas2 Atg12 LOC100047784 Ckap4 Slc6a8 Rbm4b Polr1h Sult4a1 Accsl Itpka Nup54
Nek6 Spast Mindy1 Ceacam1 Wfdc2 Blvra Sigirr Agtrap Mkrn1 Xpo4 Mymx Acy1 Ndfip1 LOC100047619 Ppm1m Pdxk Crybg2 Mitf Hibadh Bcl3 Map3k10 Bmp4 LOC100040799 Ciart Slc25a33
Fzd5 Wdr5 Itga9 Prr13 Orc1 Lap3 Nanog Prx Tmem81 Taf5 LOC100045877 Pura Efcab10 Ruvbl2 Babam2 Ankrd35 Nhlrc2 Mtrf1l Ly75 Fam78a Zfp296 Ttpa Esrrb Smyd3 Usp3
Gys1 1110020G09RIK Tst Rnf39 Socs2 Kmt2c Dhx40 Rnf17 Mapda Rabif B230354K17Rik Pank1 Sod2 LOC631582 Bcl2l11 Pcsk6 Spry4 Nf2 Pla2g10 Kdelr3 Snhg16 Sfxn2 Mga Apoc1 Bckdha
Fars2 Sec14l1 Jam2 Zfp428 Fgf4 Smc5 Shmt2 Ahcyl2 Abtb3 Wdfy1 Thnsl1 Gcat Sin3a H1f0 Prdm14 Hmces Mia Cdkl2 Cggbp1 Qki Rtn4 Ly6g6e Hapstr1 Oxr1 Mtss1
Arl4d Zfp59 Htra1 BC004728 Ephx2 Hibch Gstm3 Arl15 Pard6a Mtres1 F3 Sfrp1 BC023055 Mylpf Klf15 Tet1 Plekha8 Noc2l Chrna9 Mib2 Acp6 2310043M15Rik Slc66a2 Lifr Ankrd24
Trib3 Smtnl2 C030013E06Rik Hcfc2 Mob3c Snrpa1 Actn3 Cisd3 Tcl1 LOC100047683 Zmat4 Kank2 Ncbp2as2 Golph3l Tyro3 Syngr1 Ric8b Mmut Slc1a5 Nlrp4f Rdm1 Stam Acaa2 Zbtb43 Slk
LOC100046035 Rpap2 Setx Ift52 Ticrr Inhbb Mlx Jdp2 Ranbp17 Scn3a Tex14 Gabarapl2 Ero1a Ptprk Rmnd5b Rfx2 Tubb2a-ps2 Hebp1 Xrcc5 Ncoa1 Pcyt1b Pnkd Taf13 Lrp11 Smarcad1
Csad Optn Ercc8 Hpdl Zp3 Abca1 Pdhb Rcor1 Gap43 Klf3 Mavs Nars1 Kndc1 She Mxi1 Shmt1 Slc17a9 Gjc1 BC032203 Myc Intu LOC100045132 Aplp1 Dcbld1 Nfatc2ip
Stat6 Pml Klf4 Msantd3 Gna14 Rnf31 Atp1b1 Ints7 Lnx1 Rwdd2a Slc25a36 Tfrc Yju2b Rnf125 Fhod3 Rad54b LOC674195 Ldhc Sall1 Ceacam2 Per1 Rreb1 Lman1 Kit Rnf135
Ncor1 Ccnd3 B4galnt4 Bola1 Ldb1 Kbtbd11 LOC676792 BB001228 Gpt2 Rab27a Tjp3 AW061290 9.63E+17 Map7 Cobl Dcaf7 Otub2 Slc47a1 Fgd1 Etv4 LOC100044157 Cd1d1 Gjb3 Smpd2 LOC100044908
Sgk2 Laptm5 Pgs1 Grtp1 Mcm10 Usp9x Mcf2 Ech1 Rnf113a1 Fbxo39 BC038822 Mrpl15 Ptgfrn Abca7 Eif2s2 LOC100046802 Ube2m Snap29 Rps6ka5 Lactb2 Sertad3 Mkrn3 Gabbr1 Pex11b Mcm5
Ccnt2 Tnfsfm13 LOC677143 Hes1 Gramd1a Gemin8 LOC631639 Pdcd7 Exosc4 Dstyk B230217C12Rik Srbd1 Gadd45b Tulp2 D630039A03Rik Neil1 Pierce2 Sik1 Setd1b Erf Etf1 Kcmf1 Rad21 C80913 Aldh2 Slc7a1
Sipa1l1 Lrrc27 Pola1 Armc8 Slc12a7 Lrrc31 Cbfa2t2 Cryzl1 Fcgr2b Cdc5l Nub1 LOC630567 Spats1 Asns Slc29a3 Kpna1 Brca1 Cdc37l1 Rbl1 Enc1 Thtpa Acap1 Mks1 Rbpj Pdha1
Cox7a1 Adhfe1 Csnk1e Cmtm6 Rest Polr1has Bcat1 Slc6a1 Nupr1 Vegfa Cbx6 Slc29a1 Ift57 Tcf15 Ca8 G3bp2 LOC100044566 Hus1 Tex9 Sult6b1 Plpp1 LOC100045988 Cds2 Rnd1 Crabp1
Mapt Fancd2os B3gnt2 Rprd2 Pex11a Pex39 LOC100045760 Notch4 Sox15 Slc39a8 Klf2 Cchcr1 Tnrc6c Zfp654 BC019943 Gna13 Lamc1 Dact1 Lix1l Hax1 Cystm1 Lamtor2 Fam110b Trim8 Kdm4a
Foxred1 Lrrc34 Lrriq4 Prdm1 Zfp57 LOC100047963 Stam2 Litaf AV024533 Crebzf Wdr47 Myo1f Peak1 Tceanc Frmd4a Map10 Zfp61 Saal1 Tekt1 Arhgap30 Agfg1 Tbx3 Prxl2b Mras Eefsec
Calcoco2 Pigyl Spint1 Adat2 Arih1 Zmym3 Itpk1 Klf5 Cbr4 Zic2 Pex13 Fahd1 Arhgef2 Fbxl17 Sun1 Enah Mtcl1 Dppa3

Down-regulated or lower (658):
1110019D14Rik, 2010204K13Rik, 2610037D02Rik, 2810455D13Rik, 4632427E13Rik, 4930431H11Rik, 4930526L06Rik, Abcb1a, Abcb1b, Abhd4, Abracl, Abtb2, Acaa1b, Acot1, Acsl5, Acta2, Acvr2a, Adamts1, Adcy7, Adrb2, Adrb3, AF067061, Aff3, AK122525, AK220484,
Akr1b10, Akr1b8, Aldh1l1, Aldh5a1, Alyreffm13, Alyreffm14, Amfr, Amot, Amotl1, Ank2, Antxr1, Ap1s3, Apaf1, Apobec2, Apol8, App, Arap2, Arfgef3, Arg2, Arhgap28, Arhgdib, Arhgef16, Arhgef26, Arhgef28, Arl6ip5,
Armcx4, Arrdc3, Asb13, Asph, Atp10a, AU015836, AW049604, AW146242, AW555464, Bag2, BB287469, Bbs7, BC016423, BC031748, BC061212, BC087945, Bcl11a, Bltp1, Bmal2, Bmerb1, Bmi1, BQ559217, Btg2, Lpar1, Bzw1,
Cacnb3, Cadm1, Cald1, Camk2a, Canx, Carhsp1, Casq2, Cav2, Ccdc120, Ccdc158, Ccdc40, Ccdc71l, Ccn1, Ccn2, Ccng1, Ccno, Cct4, Cd109, Cd151, Cd24a, Cd80, Cdh10, Cdh2, Cdk14, Cdkn2a,
Cdkn2b, Cdkn3, Cdo1, Celf2, Cfap263, Cgref1, Cgrrf1, Chd7, Chmp1b2, Clcn4, Cltb, Clu, Cnksr3, Coch, Col4a1, Commd3, Cpeb2, Cplane1, Cpne8, Cpt1c, Cpxm1, Crebzf, Crip2, Crlf1, Csrp1,
Cthrc1, Cxcl16, Cyp20a1, Cysltr1, D630023F18Rik, Dab1, Dab2, Dcxr, Ddah1, Ddit4l, Ddr1, Dennd5b, Depdc1a, Dffb, Dll3, Dnaja1, Dnlz, Dock4, Dok2, Dpysl2, Dpysl3, Dsel, Dsp, Dst, Dusp22,
Ebag9, Ecscr, Eda2r, Eeig2, EG622782, EG666200, EG666464, EG667695, Eif1ad10, Eif1ad12, Eif1ad15, Eif1ad7, Eif1ad8, Elf1, Elovl4, Emb, Endod1, Enpp3, ENSMUSG0, ENSMUSG00000057445, Entpd6, Eny2, Epb41l4b, Erbin, Ercc4,
Ercc5, Erp44, Ets1, Evl, Evpl, Fabp5, Fam217b, Fam3c, Farp1, Fat1, Fbxw4, Fgd4, Fgf13, Fgf18, Fgfbp1, Fgfbp3, Fgfr2, Flrt3, Flvcr1, Folr1, Fosl1, Foxa1, Foxa2, Foxh1, Foxn3,
Ftx, Fundc1, Fzd1, Fzd10, Gas1, Gas2l3, Gask1b, Gatm, Gca, Gja1, Gli3, Glod5, Glrx2, Gm10128, Gm10409, Gm4850, Gm6579, Gm7072, Gm8237, Gm8281, Gmps, Gnai1, Gng10, Got1l1, Gpsm1,
Gpx3, Gpx8, Grip1, Gsto1, Gulp1, Gyg1, H2-D1, H2-L, H4c9, Hacd2, Hdgfl3, Hebp2, Hes6, Hmgn3, Hnrnpdl, Hs6st2, Hsdl2, Hspa1a, Id2, Idnk, Igdcc4, Igf2bp3, Il17b, Il17rd, Ilk,
Inf2, Irgm1, Itgav, Itgb1, Itm2a, Jag1, Jag2, Jun, Kcnk6, Kctd12, Khdrbs1, Kif21a, Klc1, Klf6, Klhl13, Klhl26, Krt7, Krtap4-13, Ktn1, Lamc2, Lats2, Lef1, Lgals6, Liph, LOC100038935,
LOC100038937, LOC100039227, LOC100039293, LOC100039599, LOC100039683, LOC100040854, LOC100040861, LOC100041709, LOC100042498, LOC100043042, LOC100043292, LOC100044151, LOC100044162, LOC100044774, LOC100044830, LOC100045035, LOC100045354, LOC100045442, LOC100045542, LOC100045937, LOC100045981, LOC100046120, LOC100046262, LOC100046457, LOC100046671,
LOC100046741, LOC100047142, LOC100047333, LOC100047441, LOC100047518, LOC100047556, LOC100047837, LOC100047937, LOC100047967, LOC100048058, LOC100048105, LOC100048439, LOC100048460, LOC100048721, LOC236604, LOC544983, LOC546058, LOC547041, LOC620603, LOC632664, LOC634842, LOC636948, LOC638024, LOC665521, LOC665755,
LOC669005, LOC674611, LOC675060, LOC675366, Lonrf3, Lpar4, Lpar6, Lpp, Lrp2, Lrrfip1, Lrrk2, Lrrn4, Ltbp1, Lysmd2, Lzts2, Magea9, Magec2, Man1a, Man1a2, Man2b1, Map3k20, Mapre2, Marcks, Marveld2, Mbd2,
Mbnl1, Mbnl2, Mdk, Mdm2, Med12l, Mest, Met, Metap1d, Mfhas1, Mfsd6, Mkx, Mlana, Mlf1, Mmp14, Mmp2, Mmrn2, Moxd1, Mpdz, Pfn2, Mpzl1, Ms4a10, Ms4a4d, Msantd5f1, Msl1, Mxd4,
Myef2, Myo1d, Naprt, Nav2, Nbea, Ndn, Nelfa, Nemf, Neurod1, Nexn, Nfxl1, Nhsl1, Nipal4, Nkx2-9, Nme3, Nnt, Nodal, Notch2, Notch3, Nova1, Nox4, Nr3c1, Nrarp, Nrcam, Nrk,
Nsmaf, Nt5c, Nudt11, Nudt18, Nxn, Nxpe3, Obi1, Id3, OTTMUSG00000010207, P2rx7, Pabir2, Patj, Pcdh8, Pde1b, Pde7a, Pdlim2, Pdlim3, Pdlim7, Pdpn, Pdrg1, Perp, Pex2, Phc2, Phf20l1, Phlda3,
Phldb1, Pid1, Pik3ca, Pik3r1, Pik3r3, Pisd-ps3, Pla2g4a, Plagl1, Plaur, Plcxd1, Plek2, Plin2, Plk2, Plod2, Plxdc2, Pm20d1, Pmaip1, Pnpla7, Podxl, Rbp7, Ppm1h, Ppp1r13l, Ppp1r36, Ppp1r9a, Pramel50,
Prdx2, Prex2, Prkar2b, Prkd1, Prkd2, Prmt2, Pros1, Prph, Prps2, Prr11, Prtg, Pstpip1, Ptbp2, Ptch1, Ptgr3, Ptk7, Ptp4a3, Ptpn13, Ptpn14, Ptprg, Ptprv, Pts, Pum3, PUNC, Qser1,
Rab17, Rab23, Rab30, Rab31, Rab34, Rabgap1l, Radil, Raet1a, Raet1b, Raet1c, Raet1d, Raet1e, Rap2b, Rasl11a, Rb1, Rbm34, Reck, Repin1, Rgs14, Ripk4, Rlim, Rnase4, Rnd3, Rnf144a, Rnpepl1,
Ror1, Rpl13, Rprm, Rragd, Rtn1, Ryr3, S100a10, Sall2, Samd9l, Sbsn, Scamp1, Scap, Sco2, Sct, Sdc4, Selenop, Selenos, Sema3e, Septin3, Septin8, Serf1, Serinc3, Serinc5, Serpinb1a, Serpinb9b,
Serpine2, Serpinh1, Setd7, Sfi1, Sfrp2, Sgcb, Sgce, Sgpp1, Sh3bgrl, Sh3bgrl2, Sh3glb1, Sh3glb2, Sh3kbp1, Sh3yl1, Shroom3, Skil, Slc25a31, Slc27a2, Slc29a4, Slc30a4, Slc33a1, Slc34a3, Slc35d1, Slc38a2, Slc40a1,
Slc43a1, Slc4a11, Slc66a3, Slc7a7, Smarca1, Smtnl1, Smyd2, Snca, Snhg14, Sord, Sowahb, Sox11, Sox3, Spesp1, Spin2c, Spink1, Spsb4, Ssbp3, Ssh2, Stag1, Stag2, Stau2, Steap2, Stox2, Stx11,
Stx3, Stxbp6, Surf4, Suv39h1, Syce1, Synm, Syt11, Taf7l, Taf9b, Taok3, Tax1bp3, Tbc1d8, Tcaf1, Tead1, Tek, Tes, Tex15, Tfpi, Tgfbr1, Thbs3, Them5, Tm6sf1, Tm9sf3, Tmc7, Tmed3,
Tmem42, Tmem47, Tmem59l, Tmem98, Tmtc3, Tnfrsf19, Tnrc6a, Top2b, Tpd52l1, Trafd1, Trh, Trib2, Trim47, Trio, Trp53inp1, Trpc1, Tspan6, Tspan7, Ttc21b, Ttn, Tub, Tulp4, Ubc, Ube3d, Ubtfl1,
Ugt8a, Usp17la, Usp27x, Vasn, Vgll3, Vim, Vps36, Vps53, Vwa5a, Vwce, Wls, Wnt9a, Wwc2, Xkr6, Yaf2, Yipf6, Ylpm1, Zc2hc1a, Zdhhc2, Zfp185, Zfp280d, Zfp365, Zfp560, Zfp608, Zfp711,
Zfp800, Zmynd11, Zmynd8, Zscan4-ps2, Zscan4-ps3, Zscan4c, Zscan4d, Zswim7

Gene set: RAD21-21589869
Study: PMID:21589869
